histone H3K36me3 reader activity
Canis lupus familiaris, Gene Ontology annotations

A histone reader that recognizes a histone H3 trimethylated at lysine 36.

Identifier: GO:0140003
Parent terms: is a histone H3 reader activity
Aspect: molecular function
Evidence codes: IEA electronic annotation

Genes annotated directly: enables, IEA (7):
- PWWP2A (PWWP domain containing 2A)
- PHF19 (PHD finger protein 19)
- MSH6 (mutS homolog 6)
- MTF2 (metal response element binding transcription factor 2)
- ZCWPW1 (zinc finger CW-type and PWWP domain containing 1)
- PHF1 (PHD finger protein 1)
- ZMYND11 (zinc finger MYND-type containing 11)
